Relations of Saccharomyces cerevisiae NOB1 in curated interaction databases, through Pathway Commons

NOB1 interacts with ADH1 (IntAct/BioGRID) [PMID 11805826, 16429126]; BMS1 (IntAct) [PMID 16429126]; BUD23 (BioGRID) [PMID 23604635]; CCR4 (BioGRID) [PMID 29158339]; EMG1 (IntAct) [PMID 16429126]; ESF1 (IntAct) [PMID 16429126]; GBP2 (IntAct) [PMID 16429126]; HAS1 (IntAct/BioGRID) [PMID 16554755]; IMP3 (IntAct) [PMID 16429126]; IMP4 (IntAct) [PMID 16429126]; KRI1 (IntAct) [PMID 16429126]; KRR1 (IntAct) [PMID 16429126]; LTV1 (IntAct/BioGRID) [PMID 12628929, 16429126, 21283762, 22770215, 25294836, 29155690]; NIP7 (IntAct) [PMID 16554755]; NOC4 (IntAct/BioGRID) [PMID 16429126, 29361028]; NOP14 (IntAct) [PMID 16429126]; NOP2 (IntAct) [PMID 16554755]; NOP56 (IntAct) [PMID 16429126]; NOP58 (IntAct) [PMID 16429126]; PDB1 (IntAct) [PMID 16429126]; PDX1 (IntAct) [PMID 16429126]; PNO1 (IntAct/BioGRID) [PMID 12628929, 16429126, 21075849, 25294836, 25474739]; PUS7 (IntAct) [PMID 16554755]; PWP2 (IntAct) [PMID 16429126]; RCL1 (IntAct) [PMID 16429126].
NOB1 interacts with RGP1 (IntAct) [PMID 16429126]; RIC1 (IntAct) [PMID 16429126]; RPL27A (IntAct) [PMID 16429126]; RPL30 (IntAct) [PMID 16429126]; RPL36A (IntAct) [PMID 16429126]; RPL7A (IntAct) [PMID 16429126]; RPN1 (IntAct/BioGRID) [PMID 16554755]; RPS13 (IntAct/BioGRID) [PMID 16429126]; RPS17A (IntAct) [PMID 16429126]; RPS17B (IntAct/BioGRID) [PMID 16429126]; RPS20 (IntAct) [PMID 16429126]; RPS3 (IntAct/BioGRID) [PMID 16429126]; RPS5 (IntAct/BioGRID) [PMID 16429126, 20419091]; RRP12 (IntAct/BioGRID) [PMID 16429126, 21482668]; RRP9 (IntAct) [PMID 16429126]; SSA1 (IntAct/BioGRID) [PMID 19536198, 26217697]; SSA2 (IntAct) [PMID 16429126]; TPK1 (BioGRID) [PMID 16319894]; TSR1 (IntAct/BioGRID) [PMID 11805826, 11805837, 12628929, 16429126, 25294836, 25474739]; UTP15 (IntAct) [PMID 16429126]; UTP18 (IntAct) [PMID 16429126]; UTP20 (IntAct) [PMID 16429126]; UTP4 (IntAct/BioGRID) [PMID 16429126, 22431976]; UTP6 (IntAct) [PMID 16429126].